Organism: Homo sapiens
Source: miEAA, NPInter mature

microRNAs (13):
- hsa-miR-1323
- hsa-miR-218-1-3p
- hsa-miR-3132
- hsa-miR-3189-3p
- hsa-miR-548a-3p
- hsa-miR-548d-3p
- hsa-miR-548e-3p
- hsa-miR-548f-3p
- hsa-miR-548o-3p
- hsa-miR-548x-3p
- hsa-miR-573
- hsa-miR-621
- hsa-miR-636

microRNA set: FBXO8
